microRNA set: cellular response to acetylcholine (GO:1905145)
Species: Rattus norvegicus
Database: miEAA, GO Annotations indirect mature

microRNAs (1):
rno-miR-133a-5p
